Organism: Homo sapiens
Source: DisGeNET, curated associations
Class: Disease or Syndrome

Associated genes (7):
- SCN1A (sodium voltage-gated channel alpha subunit 1): score 0.32; CTD; 3 papers
- GABRG2 (gamma-aminobutyric acid type A receptor subunit gamma2): score 0.30; CTD; 1 papers
- IMPA2 (inositol monophosphatase 2): score 0.30; CTD; 1 papers
- SCN1B (sodium voltage-gated channel beta subunit 1): score 0.30; CTD; 1 papers
- SCN2A (sodium voltage-gated channel alpha subunit 2): score 0.30; CTD; 1 papers
- ANO3 (anoctamin 3): score 0.30; CTD; 1 papers
- STX1B (syntaxin 1B): score 0.30; CTD; 1 papers

Disease: Seizure, Febrile, Complex
UMLS: C0751057
